# Generalized bronze hyperpigmentation

Organism: Homo sapiens
Source: Human Phenotype Ontology gene annotations

Genes with this phenotype in their diseases (3):
- BMP6 (bone morphogenetic protein 6): Symptomatic form of HFE-related hemochromatosis (ORPHA:465508, frequent)
- CYP11A1 (cytochrome P450 family 11 subfamily A member 1): Inherited isolated adrenal insufficiency due to partial CYP11A1 deficiency (ORPHA:289548, very frequent); 46,XY difference of sex development-adrenal insufficiency due to CYP11A1 deficiency (ORPHA:168558, very frequent)
- HFE (homeostatic iron regulator): Symptomatic form of HFE-related hemochromatosis (ORPHA:465508, frequent)

Identifier: HP:0007574
Synonyms: Generalised bronze hyperpigmentation
Parent terms: is a Generalized hyperpigmentation
